# progressive myoclonic epilepsy type 3

Organism: Homo sapiens
Source: GenCC gene-disease validity submissions

Genes (1):
- KCTD7 (potassium channel tetramerization domain containing 7): moderate (autosomal recessive, Ambry Genetics); strong (autosomal recessive, Genomics England PanelApp); strong (autosomal recessive, Labcorp Genetics (formerly Invitae)) PMID:17455289 PMID:22693283; supportive (autosomal recessive, Orphanet) PMID:22693283 PMID:22748208; 3 more

Identifier: MONDO:0012721
